TG(22:2(13Z,16Z)/22:2(13Z,16Z)/18:3(9Z,12Z,15Z))
Homo sapiens, Harmonizome dataset HMDB Metabolites of Enzymes

Link: http://www.hmdb.ca/metabolites/HMDB54544
Set type: metabolite
Association: protein-metabolite associations by manual literature curation
Measurement: association by literature curation

Genes (34):
- LIPE (lipase E, hormone sensitive type)
- CETP (cholesteryl ester transfer protein)
- P4HB (prolyl 4-hydroxylase subunit beta)
- LIPC (lipase C, hepatic type)
- PNLIPRP2 (pancreatic lipase related protein 2 (gene/pseudogene))
- APOE (apolipoprotein E)
- CD36 (CD36 molecule (CD36 blood group))
- CPT1A (carnitine palmitoyltransferase 1A)
- PNLIPRP1 (pancreatic lipase related protein 1)
- MTTP (microsomal triglyceride transfer protein)
- APOA5 (apolipoprotein A5)
- MOGAT1 (monoacylglycerol O-acyltransferase 1)
- LIPA (lipase A, lysosomal acid type)
- CPT1B (carnitine palmitoyltransferase 1B)
- APOA1 (apolipoprotein A1)
- MGLL (monoglyceride lipase)
- CPT2 (carnitine palmitoyltransferase 2)
- DGAT1 (diacylglycerol O-acyltransferase 1)
- CEL (carboxyl ester lipase)
- LIPG (lipase G, endothelial type)
- PNPLA3 (patatin like domain 3, 1-acylglycerol-3-phosphate O-acyltransferase)
- APOB (apolipoprotein B)
- PLB1 (phospholipase B1)
- PNPLA4 (patatin like domain 4, phospholipase and triacylglycerol lipase)
- PNLIP (pancreatic lipase)
- APOC3 (apolipoprotein C3)
- MOGAT2 (monoacylglycerol O-acyltransferase 2)
- LPL (lipoprotein lipase)
- LIPF (lipase F, gastric type)
- DGAT2 (diacylglycerol O-acyltransferase 2)
- MOGAT3 (monoacylglycerol O-acyltransferase 3)
- APOA4 (apolipoprotein A4)
- CES1 (carboxylesterase 1)
- SLC27A1 (solute carrier family 27 member 1)
